Organism: Homo sapiens
Source: miEAA, GO Annotations indirect mature (part 1 of 2)

microRNAs (2108):
hsa-miR-4450, hsa-miR-210-5p, hsa-miR-4439, hsa-miR-1245a, hsa-miR-376b-5p, hsa-miR-6793-3p, hsa-miR-205-5p, hsa-miR-3660, hsa-miR-1226-5p, hsa-miR-7702, hsa-miR-5688, hsa-miR-4728-5p, hsa-miR-4445-3p, hsa-miR-144-3p, hsa-miR-2278, hsa-miR-5694, hsa-miR-6505-5p, hsa-miR-4476, hsa-miR-431-5p, hsa-miR-449c-5p, hsa-miR-887-5p, hsa-miR-7111-5p, hsa-miR-4429, hsa-miR-4787-5p, hsa-miR-935,
hsa-miR-4635, hsa-miR-5692b, hsa-miR-6832-3p, hsa-miR-2110, hsa-miR-1297, hsa-let-7b-5p, hsa-miR-23b-3p, hsa-miR-548ai, hsa-miR-553, hsa-miR-1207-5p, hsa-miR-6893-5p, hsa-miR-4769-5p, hsa-miR-222-3p, hsa-miR-374c-5p, hsa-miR-4257, hsa-miR-3928-5p, hsa-miR-548j-3p, hsa-miR-5583-3p, hsa-miR-4510, hsa-miR-296-3p, hsa-miR-5010-3p, hsa-miR-593-3p, hsa-miR-221-5p, hsa-miR-4762-3p, hsa-miR-135a-5p,
hsa-miR-345-3p, hsa-miR-7849-3p, hsa-miR-7973, hsa-miR-4659a-5p, hsa-miR-7154-5p, hsa-miR-1302, hsa-miR-5586-3p, hsa-miR-1911-5p, hsa-miR-27b-5p, hsa-miR-6737-5p, hsa-miR-4536-5p, hsa-miR-23c, hsa-miR-6502-5p, hsa-miR-552-3p, hsa-miR-365b-3p, hsa-miR-6825-5p, hsa-miR-33b-5p, hsa-miR-328-3p, hsa-miR-1972, hsa-miR-6739-3p, hsa-miR-98-5p, hsa-miR-22-5p, hsa-miR-3650, hsa-miR-548e-3p, hsa-miR-6742-3p,
hsa-miR-1278, hsa-miR-4475, hsa-miR-128-3p, hsa-miR-512-5p, hsa-miR-659-5p, hsa-miR-379-5p, hsa-miR-1295b-5p, hsa-miR-4660, hsa-miR-3177-3p, hsa-miR-203a-3p, hsa-miR-513b-5p, hsa-miR-3671, hsa-miR-497-5p, hsa-miR-219b-3p, hsa-miR-4751, hsa-miR-1200, hsa-miR-6734-5p, hsa-miR-4261, hsa-miR-4653-5p, hsa-miR-3605-3p, hsa-miR-4478, hsa-miR-4271, hsa-miR-3657, hsa-miR-3617-5p, hsa-miR-499a-3p,
hsa-miR-126-5p, hsa-miR-7515, hsa-miR-134-5p, hsa-miR-323b-5p, hsa-miR-6510-3p, hsa-miR-4276, hsa-miR-885-5p, hsa-miR-29b-3p, hsa-miR-3652, hsa-miR-4490, hsa-miR-548f-5p, hsa-miR-148b-5p, hsa-miR-3173-5p, hsa-miR-6888-3p, hsa-miR-3664-3p, hsa-miR-548at-5p, hsa-miR-92a-1-5p, hsa-let-7c-3p, hsa-miR-3187-3p, hsa-miR-20b-3p, hsa-miR-4714-5p, hsa-miR-6507-5p, hsa-miR-3915, hsa-miR-5000-3p, hsa-miR-208a-3p,
hsa-miR-3191-5p, hsa-miR-5189-5p, hsa-miR-3655, hsa-miR-5708, hsa-miR-4756-5p, hsa-miR-513c-5p, hsa-miR-7974, hsa-miR-4520-5p, hsa-miR-10b-5p, hsa-miR-6134, hsa-miR-543, hsa-miR-203a-5p, hsa-miR-5681b, hsa-miR-633, hsa-miR-3934-3p, hsa-miR-6769b-3p, hsa-miR-6745, hsa-miR-9-5p, hsa-miR-629-5p, hsa-miR-193b-5p, hsa-miR-186-5p, hsa-miR-4632-3p, hsa-miR-3139, hsa-miR-6509-3p, hsa-miR-151a-3p,
hsa-miR-296-5p, hsa-miR-4789-3p, hsa-miR-548t-5p, hsa-miR-422a, hsa-miR-1301-5p, hsa-miR-6856-5p, hsa-miR-1255b-2-3p, hsa-miR-3143, hsa-miR-4514, hsa-miR-423-3p, hsa-miR-3675-3p, hsa-miR-335-5p, hsa-miR-515-5p, hsa-miR-579-3p, hsa-miR-28-3p, hsa-miR-4735-5p, hsa-miR-323b-3p, hsa-miR-1275, hsa-miR-3136-5p, hsa-miR-374a-5p, hsa-miR-4693-3p, hsa-miR-300, hsa-miR-125b-2-3p, hsa-miR-7107-5p, hsa-miR-19b-1-5p,
hsa-miR-6820-3p, hsa-miR-6774-3p, hsa-miR-4707-3p, hsa-miR-143-5p, hsa-miR-24-1-5p, hsa-miR-548ao-5p, hsa-miR-6507-3p, hsa-miR-106b-3p, hsa-miR-488-3p, hsa-miR-1306-5p, hsa-miR-6808-3p, hsa-miR-502-3p, hsa-miR-149-5p, hsa-miR-130b-5p, hsa-miR-4725-3p, hsa-miR-3939, hsa-miR-670-3p, hsa-miR-1281, hsa-miR-4763-3p, hsa-miR-5002-3p, hsa-miR-607, hsa-miR-7158-5p, hsa-miR-603, hsa-miR-1287-5p, hsa-miR-637,
hsa-miR-4738-3p, hsa-miR-148a-3p, hsa-miR-548x-3p, hsa-miR-516b-5p, hsa-miR-1343-3p, hsa-miR-675-5p, hsa-miR-3972, hsa-miR-8072, hsa-miR-302b-5p, hsa-miR-550b-2-5p, hsa-miR-135b-3p, hsa-miR-4738-5p, hsa-miR-6796-5p, hsa-miR-7843-3p, hsa-miR-4784, hsa-let-7f-1-3p, hsa-miR-6069, hsa-miR-941, hsa-miR-5699-3p, hsa-miR-4678, hsa-miR-433-3p, hsa-miR-873-3p, hsa-miR-4686, hsa-miR-4283, hsa-miR-125b-5p,
hsa-miR-1301-3p, hsa-miR-548g-3p, hsa-miR-340-3p, hsa-miR-1183, hsa-miR-19a-5p, hsa-miR-511-3p, hsa-miR-6791-3p, hsa-miR-6127, hsa-miR-1827, hsa-miR-125b-1-3p, hsa-miR-6789-5p, hsa-miR-6073, hsa-miR-4539, hsa-miR-2117, hsa-miR-6883-5p, hsa-miR-655-5p, hsa-miR-7851-3p, hsa-miR-6747-3p, hsa-miR-658, hsa-miR-421, hsa-miR-5008-5p, hsa-miR-4531, hsa-miR-4280, hsa-miR-383-3p, hsa-miR-4690-5p,
hsa-miR-6771-3p, hsa-miR-425-3p, hsa-miR-218-5p, hsa-miR-3935, hsa-miR-649, hsa-miR-8083, hsa-miR-32-5p, hsa-miR-4297, hsa-miR-500b-3p, hsa-miR-138-5p, hsa-miR-671-5p, hsa-miR-4693-5p, hsa-miR-6891-5p, hsa-miR-450a-1-3p, hsa-miR-6773-3p, hsa-let-7c-5p, hsa-miR-4657, hsa-miR-4712-5p, hsa-miR-6793-5p, hsa-miR-149-3p, hsa-miR-6778-3p, hsa-miR-4717-3p, hsa-miR-6741-5p, hsa-miR-6842-3p, hsa-miR-337-3p,
hsa-miR-381-3p, hsa-miR-548i, hsa-miR-581, hsa-miR-302d-5p, hsa-miR-2116-3p, hsa-miR-3184-5p, hsa-miR-146b-5p, hsa-miR-548az-5p, hsa-miR-5581-3p, hsa-miR-4436b-3p, hsa-miR-4767, hsa-miR-1296-5p, hsa-miR-889-5p, hsa-miR-5692c, hsa-miR-6810-3p, hsa-miR-544a, hsa-miR-1537-3p, hsa-miR-4645-3p, hsa-miR-6815-5p, hsa-miR-203b-3p, hsa-miR-142-3p, hsa-miR-8081, hsa-miR-3127-3p, hsa-miR-429, hsa-miR-124-3p,
hsa-miR-519c-3p, hsa-miR-199b-3p, hsa-miR-6858-5p, hsa-miR-196a-5p, hsa-miR-3922-3p, hsa-miR-548ap-5p, hsa-miR-1199-5p, hsa-miR-1915-3p, hsa-miR-1285-3p, hsa-miR-759, hsa-miR-4795-3p, hsa-miR-5007-5p, hsa-miR-3689e, hsa-miR-616-3p, hsa-miR-4509, hsa-miR-615-3p, hsa-miR-1224-3p, hsa-miR-214-5p, hsa-miR-3138, hsa-miR-128-1-5p, hsa-miR-1229-5p, hsa-miR-596, hsa-miR-34b-3p, hsa-miR-6732-3p, hsa-miR-541-5p,
hsa-miR-6079, hsa-miR-8078, hsa-miR-575, hsa-miR-1913, hsa-miR-3124-3p, hsa-miR-6833-5p, hsa-miR-4452, hsa-miR-1178-5p, hsa-miR-4324, hsa-miR-6756-5p, hsa-miR-6780a-3p, hsa-miR-181b-5p, hsa-miR-6514-5p, hsa-miR-2276-3p, hsa-miR-7856-5p, hsa-miR-384, hsa-miR-4436a, hsa-miR-6854-5p, hsa-miR-4802-3p, hsa-miR-628-5p, hsa-miR-7847-3p, hsa-miR-7113-3p, hsa-miR-494-5p, hsa-miR-6801-3p, hsa-miR-142-5p,
hsa-miR-7850-5p, hsa-miR-3919, hsa-miR-6809-5p, hsa-miR-6819-3p, hsa-miR-15a-5p, hsa-miR-7704, hsa-miR-4486, hsa-miR-514b-5p, hsa-miR-4776-3p, hsa-miR-519a-5p, hsa-miR-3679-3p, hsa-miR-7-1-3p, hsa-miR-6755-3p, hsa-miR-3155b, hsa-miR-6822-5p, hsa-miR-7157-5p, hsa-miR-98-3p, hsa-miR-5090, hsa-miR-548ag, hsa-miR-626, hsa-miR-3689d, hsa-miR-642a-5p, hsa-miR-548am-5p, hsa-miR-202-3p, hsa-miR-6771-5p,
hsa-miR-4505, hsa-miR-410-3p, hsa-miR-331-3p, hsa-miR-6759-3p, hsa-miR-4296, hsa-miR-329-3p, hsa-miR-3924, hsa-miR-3130-5p, hsa-miR-7162-3p, hsa-miR-6882-5p, hsa-miR-498-5p, hsa-miR-4434, hsa-miR-6792-3p, hsa-miR-148a-5p, hsa-miR-6728-5p, hsa-miR-4742-3p, hsa-miR-4722-3p, hsa-miR-8068, hsa-miR-6738-5p, hsa-miR-6885-5p, hsa-miR-504-3p, hsa-miR-659-3p, hsa-miR-4262, hsa-miR-4518, hsa-miR-181b-2-3p,
hsa-let-7b-3p, hsa-miR-206, hsa-miR-4801, hsa-miR-6727-3p, hsa-miR-3150a-5p, hsa-miR-765, hsa-miR-4269, hsa-miR-4418, hsa-miR-664a-5p, hsa-miR-1307-3p, hsa-miR-3192-3p, hsa-miR-365a-3p, hsa-miR-4292, hsa-miR-6836-5p, hsa-miR-4771, hsa-miR-3922-5p, hsa-miR-4687-3p, hsa-miR-8073, hsa-miR-3974, hsa-miR-7848-3p, hsa-miR-4703-3p, hsa-miR-6760-5p, hsa-miR-642b-5p, hsa-miR-4302, hsa-miR-4423-3p,
hsa-miR-6830-3p, hsa-miR-3199, hsa-miR-3672, hsa-miR-4742-5p, hsa-miR-7853-5p, hsa-miR-3160-3p, hsa-miR-506-3p, hsa-miR-4422, hsa-miR-6876-3p, hsa-miR-3164, hsa-miR-3943, hsa-miR-875-3p, hsa-miR-6809-3p, hsa-miR-6761-5p, hsa-miR-4458, hsa-miR-5187-5p, hsa-miR-5196-5p, hsa-miR-590-3p, hsa-miR-508-3p, hsa-miR-6887-3p, hsa-miR-6081, hsa-miR-548u, hsa-miR-8067, hsa-miR-5092, hsa-miR-489-3p,
hsa-miR-3134, hsa-miR-3664-5p, hsa-miR-4772-3p, hsa-miR-6088, hsa-miR-516a-5p, hsa-miR-324-3p, hsa-miR-365b-5p, hsa-miR-6512-3p, hsa-miR-2115-5p, hsa-miR-518d-3p, hsa-miR-595, hsa-miR-4311, hsa-miR-4668-5p, hsa-miR-3194-5p, hsa-miR-1537-5p, hsa-miR-6763-5p, hsa-miR-3668, hsa-miR-29b-1-5p, hsa-miR-202-5p, hsa-miR-4471, hsa-miR-514b-3p, hsa-miR-3670, hsa-miR-8079, hsa-miR-1264, hsa-miR-1244,
hsa-miR-138-2-3p, hsa-miR-7703, hsa-miR-548h-3p, hsa-miR-188-3p, hsa-miR-548ax, hsa-miR-516b-3p, hsa-miR-4785, hsa-miR-520d-5p, hsa-miR-6882-3p, hsa-miR-30d-5p, hsa-miR-325, hsa-miR-208a-5p, hsa-miR-4487, hsa-miR-4430, hsa-miR-511-5p, hsa-miR-3150b-3p, hsa-miR-320d, hsa-miR-4528, hsa-miR-30e-3p, hsa-miR-4451, hsa-miR-3681-3p, hsa-miR-339-5p, hsa-miR-4673, hsa-miR-3194-3p, hsa-miR-513a-5p,
hsa-miR-4775, hsa-miR-4279, hsa-miR-301a-5p, hsa-miR-1266-3p, hsa-miR-383-5p, hsa-miR-4329, hsa-miR-4670-3p, hsa-miR-6744-3p, hsa-miR-3938, hsa-miR-532-3p, hsa-miR-6835-3p, hsa-miR-6889-5p, hsa-miR-1185-5p, hsa-miR-6835-5p, hsa-miR-548bb-3p, hsa-miR-3646, hsa-miR-4503, hsa-miR-3129-3p, hsa-miR-4465, hsa-miR-1229-3p, hsa-miR-3152-3p, hsa-miR-335-3p, hsa-miR-330-5p, hsa-miR-4646-5p, hsa-miR-100-5p,
hsa-miR-4795-5p, hsa-miR-6078, hsa-miR-452-3p, hsa-miR-1237-3p, hsa-miR-4700-3p, hsa-miR-520a-3p, hsa-miR-4691-5p, hsa-miR-107, hsa-miR-135b-5p, hsa-miR-4762-5p, hsa-miR-6879-5p, hsa-miR-6799-3p, hsa-miR-519d-3p, hsa-miR-1238-3p, hsa-miR-5571-3p, hsa-miR-3202, hsa-miR-3614-3p, hsa-miR-6864-5p, hsa-miR-762, hsa-miR-4641, hsa-miR-6867-3p, hsa-miR-512-3p, hsa-miR-5579-3p, hsa-miR-451b, hsa-miR-582-3p,
hsa-miR-4642, hsa-miR-548c-5p, hsa-miR-4484, hsa-miR-3659, hsa-miR-106a-5p, hsa-miR-6795-5p, hsa-miR-1468-3p, hsa-miR-4659b-5p, hsa-miR-548w, hsa-miR-650, hsa-miR-4643, hsa-miR-4648, hsa-miR-3619-5p, hsa-miR-19b-3p, hsa-miR-183-3p, hsa-miR-539-3p, hsa-miR-378g, hsa-miR-197-3p, hsa-miR-6861-5p, hsa-miR-7158-3p, hsa-miR-4999-5p, hsa-miR-1208, hsa-miR-6740-3p, hsa-miR-4662a-3p, hsa-let-7e-5p,
hsa-miR-6833-3p, hsa-miR-6741-3p, hsa-miR-7151-3p, hsa-miR-625-5p, hsa-miR-583, hsa-miR-6798-5p, hsa-miR-574-5p, hsa-miR-18b-5p, hsa-miR-133a-3p, hsa-miR-5685, hsa-miR-6806-5p, hsa-miR-493-3p, hsa-miR-4731-5p, hsa-miR-6722-3p, hsa-miR-548d-3p, hsa-miR-6807-5p, hsa-miR-6827-3p, hsa-let-7f-5p, hsa-miR-374c-3p, hsa-miR-4312, hsa-miR-6782-3p, hsa-miR-2681-5p, hsa-miR-499b-3p, hsa-miR-1322, hsa-miR-302e,
hsa-miR-130a-5p, hsa-miR-670-5p, hsa-miR-518e-5p, hsa-miR-2467-3p, hsa-miR-524-3p, hsa-miR-648, hsa-miR-4524b-3p, hsa-miR-5698, hsa-miR-491-3p, hsa-miR-7114-3p, hsa-miR-6829-5p, hsa-miR-1587, hsa-miR-766-3p, hsa-miR-6806-3p, hsa-let-7g-3p, hsa-miR-7155-3p, hsa-miR-129-2-3p, hsa-miR-3129-5p, hsa-miR-1265, hsa-miR-7843-5p, hsa-miR-4640-5p, hsa-miR-3913-5p, hsa-miR-4264, hsa-miR-5194, hsa-miR-382-5p,
hsa-miR-26a-5p, hsa-miR-181d-5p, hsa-miR-377-5p, hsa-miR-654-5p, hsa-miR-320a-3p, hsa-miR-4289, hsa-miR-4727-5p, hsa-miR-2682-5p, hsa-miR-4744, hsa-miR-33a-3p, hsa-miR-4325, hsa-miR-519e-5p, hsa-miR-7854-3p, hsa-miR-30b-5p, hsa-miR-939-3p, hsa-miR-3175, hsa-miR-4733-5p, hsa-miR-6730-5p, hsa-miR-548ac, hsa-miR-548s, hsa-miR-412-3p, hsa-miR-4319, hsa-miR-6840-3p, hsa-miR-548av-3p, hsa-miR-7845-5p,
hsa-miR-6776-3p, hsa-miR-30d-3p, hsa-miR-4703-5p, hsa-miR-8069, hsa-miR-1289, hsa-miR-92a-2-5p, hsa-miR-2861, hsa-miR-3613-3p, hsa-miR-551b-5p, hsa-miR-4713-3p, hsa-miR-18a-5p, hsa-miR-373-5p, hsa-miR-5580-5p, hsa-miR-200a-3p, hsa-miR-455-5p, hsa-miR-6746-5p, hsa-miR-150-3p, hsa-miR-761, hsa-miR-3151-5p, hsa-miR-6868-5p, hsa-miR-6792-5p, hsa-miR-3529-3p, hsa-miR-3714, hsa-miR-125a-3p, hsa-miR-4655-5p,
hsa-miR-1908-5p, hsa-miR-1258, hsa-miR-8077, hsa-miR-6751-3p, hsa-miR-122-3p, hsa-miR-219a-1-3p, hsa-miR-4757-5p, hsa-miR-548aq-5p, hsa-miR-508-5p, hsa-miR-3620-3p, hsa-miR-299-3p, hsa-miR-6895-5p, hsa-miR-6721-5p, hsa-miR-548ay-5p, hsa-miR-525-3p, hsa-miR-3622a-5p, hsa-miR-8062, hsa-miR-513c-3p, hsa-miR-23a-3p, hsa-miR-3926, hsa-miR-4316, hsa-miR-6843-3p, hsa-miR-3622a-3p, hsa-miR-5693, hsa-miR-6862-5p,
hsa-miR-6812-5p, hsa-miR-587, hsa-miR-4448, hsa-let-7f-2-3p, hsa-miR-215-5p, hsa-miR-6893-3p, hsa-miR-638, hsa-miR-518f-5p, hsa-miR-580-5p, hsa-miR-492, hsa-miR-320b, hsa-miR-628-3p, hsa-miR-4469, hsa-miR-4749-3p, hsa-miR-185-5p, hsa-miR-514a-3p, hsa-miR-101-3p, hsa-miR-892c-5p, hsa-miR-557, hsa-miR-5584-5p, hsa-miR-4435, hsa-miR-506-5p, hsa-miR-520e-3p, hsa-miR-497-3p, hsa-miR-3132,
hsa-miR-3188, hsa-miR-874-5p, hsa-miR-1234-3p, hsa-miR-204-3p, hsa-miR-3689b-3p, hsa-miR-194-5p, hsa-miR-3184-3p, hsa-miR-200a-5p, hsa-miR-7161-3p, hsa-miR-523-5p, hsa-miR-570-5p, hsa-miR-6730-3p, hsa-miR-6838-3p, hsa-miR-1267, hsa-miR-26b-5p, hsa-miR-154-3p, hsa-miR-6780b-3p, hsa-miR-379-3p, hsa-miR-103a-2-5p, hsa-miR-6838-5p, hsa-miR-6505-3p, hsa-miR-744-5p, hsa-miR-4798-5p, hsa-miR-6878-3p, hsa-miR-6816-3p,
hsa-miR-6823-3p, hsa-miR-568, hsa-miR-4659b-3p, hsa-miR-302d-3p, hsa-miR-26a-1-3p, hsa-miR-1204, hsa-miR-892a, hsa-miR-376a-5p, hsa-miR-3944-5p, hsa-miR-1286, hsa-miR-4472, hsa-miR-548al, hsa-miR-3978, hsa-miR-4800-5p, hsa-miR-25-5p, hsa-miR-1185-1-3p, hsa-miR-612, hsa-miR-556-3p, hsa-miR-4789-5p, hsa-miR-3122, hsa-miR-6803-5p, hsa-miR-6801-5p, hsa-miR-5703, hsa-miR-449b-5p, hsa-miR-4265,
hsa-miR-5001-3p, hsa-miR-4457, hsa-miR-3665, hsa-miR-4732-5p, hsa-miR-4267, hsa-miR-193b-3p, hsa-miR-1253, hsa-miR-6775-3p, hsa-miR-1252-3p, hsa-miR-550b-3p, hsa-miR-6748-5p, hsa-miR-93-3p, hsa-miR-4770, hsa-miR-4447, hsa-miR-7106-5p, hsa-miR-4496, hsa-miR-410-5p, hsa-miR-548q, hsa-miR-891a-3p, hsa-miR-767-3p, hsa-miR-340-5p, hsa-miR-3182, hsa-miR-6802-5p, hsa-miR-6872-5p, hsa-miR-3187-5p,
hsa-miR-6773-5p, hsa-miR-943, hsa-miR-570-3p, hsa-miR-485-5p, hsa-miR-1271-5p, hsa-miR-129-5p, hsa-miR-6870-5p, hsa-miR-4740-3p, hsa-miR-1202, hsa-miR-5697, hsa-miR-7855-5p, hsa-miR-548ab, hsa-miR-4780, hsa-miR-4433a-5p, hsa-miR-4639-3p, hsa-miR-4492, hsa-miR-32-3p, hsa-miR-30a-3p, hsa-miR-624-3p, hsa-miR-4263, hsa-miR-181a-5p, hsa-miR-548y, hsa-miR-3658, hsa-miR-3942-5p, hsa-miR-191-3p,
hsa-miR-5197-5p, hsa-miR-5572, hsa-miR-4677-3p, hsa-miR-4432, hsa-miR-3179, hsa-miR-6850-3p, hsa-miR-6754-5p, hsa-miR-2682-3p, hsa-miR-1249-5p, hsa-miR-5006-5p, hsa-miR-4756-3p, hsa-miR-4295, hsa-miR-6733-5p, hsa-miR-942-5p, hsa-miR-4540, hsa-miR-6716-5p, hsa-miR-4772-5p, hsa-miR-874-3p, hsa-miR-4504, hsa-miR-891b, hsa-miR-6751-5p, hsa-miR-6790-3p, hsa-miR-6858-3p, hsa-miR-548au-3p, hsa-miR-331-5p,
hsa-miR-4464, hsa-miR-6818-5p, hsa-miR-143-3p, hsa-miR-6857-3p, hsa-miR-106a-3p, hsa-miR-4700-5p, hsa-miR-4446-3p, hsa-miR-342-3p, hsa-miR-105-5p, hsa-miR-3929, hsa-miR-6784-3p, hsa-miR-6777-3p, hsa-miR-6083, hsa-miR-194-3p, hsa-miR-1248, hsa-miR-8071, hsa-miR-155-3p, hsa-miR-4470, hsa-miR-5739, hsa-miR-708-5p, hsa-miR-6769b-5p, hsa-miR-548aq-3p, hsa-miR-526a-5p, hsa-miR-6775-5p, hsa-miR-4786-3p,
hsa-miR-5590-5p, hsa-miR-3197, hsa-miR-4650-3p, hsa-miR-409-5p, hsa-miR-4277, hsa-miR-3612, hsa-miR-3180-5p, hsa-miR-181c-5p, hsa-miR-302a-3p, hsa-miR-5006-3p, hsa-miR-3141, hsa-miR-6724-5p, hsa-miR-5690, hsa-miR-548ak, hsa-miR-367-5p, hsa-miR-4303, hsa-miR-520a-5p, hsa-miR-548l, hsa-miR-5692a, hsa-miR-6831-5p, hsa-miR-744-3p, hsa-miR-4755-3p, hsa-miR-1321, hsa-miR-3120-5p, hsa-miR-1911-3p,
hsa-miR-6837-3p, hsa-miR-591, hsa-miR-519b-3p, hsa-miR-500b-5p, hsa-miR-519d-5p, hsa-miR-224-3p, hsa-miR-4327, hsa-miR-99a-3p, hsa-miR-3973, hsa-miR-298, hsa-miR-3157-5p, hsa-miR-1291, hsa-miR-6781-5p, hsa-miR-6805-3p, hsa-miR-5696, hsa-miR-199a-5p, hsa-miR-2053, hsa-miR-6715b-3p, hsa-miR-20a-5p, hsa-miR-6894-5p, hsa-miR-6892-5p, hsa-miR-6777-5p, hsa-miR-7106-3p, hsa-miR-1283, hsa-miR-4671-5p,
hsa-miR-6131, hsa-miR-219a-5p, hsa-miR-132-3p, hsa-miR-520c-3p, hsa-miR-5689, hsa-miR-4632-5p, hsa-miR-151b, hsa-miR-6504-5p, hsa-miR-4706, hsa-miR-4676-5p, hsa-miR-6819-5p, hsa-miR-555, hsa-miR-3064-3p, hsa-miR-6782-5p, hsa-miR-3074-5p, hsa-miR-627-3p, hsa-miR-548x-5p, hsa-miR-4782-5p, hsa-miR-4763-5p, hsa-miR-4684-5p, hsa-miR-30c-5p, hsa-miR-3916, hsa-miR-4425, hsa-miR-93-5p, hsa-miR-6753-5p,
hsa-miR-3185, hsa-miR-486-5p, hsa-miR-1180-5p, hsa-miR-6789-3p, hsa-miR-924, hsa-miR-450b-5p, hsa-miR-214-3p, hsa-miR-4705, hsa-miR-215-3p, hsa-miR-4481, hsa-miR-4513, hsa-miR-4524a-3p, hsa-miR-6842-5p, hsa-miR-5195-5p, hsa-miR-4274, hsa-miR-6515-3p, hsa-miR-423-5p, hsa-miR-26a-2-3p, hsa-miR-6813-3p, hsa-miR-500a-3p, hsa-miR-3667-3p, hsa-miR-6746-3p, hsa-miR-3116, hsa-miR-3170, hsa-miR-503-5p,
hsa-miR-1245b-3p, hsa-miR-4748, hsa-miR-193a-5p, hsa-miR-487b-3p, hsa-miR-3910, hsa-miR-7156-3p, hsa-miR-548ay-3p, hsa-miR-5702, hsa-miR-3135a, hsa-miR-6715a-3p, hsa-miR-483-3p, hsa-miR-6768-3p, hsa-miR-8085, hsa-miR-5580-3p, hsa-miR-4758-3p, hsa-miR-199b-5p, hsa-miR-608, hsa-miR-21-3p, hsa-miR-4525, hsa-miR-3678-3p, hsa-miR-4506, hsa-miR-3975, hsa-miR-6800-3p, hsa-miR-558, hsa-miR-651-3p,
hsa-miR-4667-5p, hsa-miR-191-5p, hsa-miR-4675, hsa-miR-517-5p, hsa-miR-491-5p, hsa-miR-5192, hsa-miR-545-5p, hsa-miR-6499-3p, hsa-miR-525-5p, hsa-miR-373-3p, hsa-miR-15b-5p, hsa-miR-6808-5p, hsa-miR-4654, hsa-miR-7108-3p, hsa-miR-548aj-3p, hsa-miR-3692-3p, hsa-miR-106b-5p, hsa-miR-5591-3p, hsa-miR-1180-3p, hsa-miR-330-3p, hsa-miR-487b-5p, hsa-miR-8063, hsa-miR-3918, hsa-miR-21-5p, hsa-miR-6818-3p,
hsa-miR-629-3p, hsa-miR-372-5p, hsa-miR-676-5p, hsa-miR-6865-3p, hsa-miR-548n, hsa-miR-664b-3p, hsa-miR-5691, hsa-miR-4666a-3p, hsa-miR-564, hsa-miR-3689a-5p, hsa-miR-299-5p, hsa-miR-3065-5p, hsa-miR-7151-5p, hsa-miR-4306, hsa-miR-3677-3p, hsa-miR-4424, hsa-miR-1255a, hsa-miR-6796-3p, hsa-miR-3614-5p, hsa-miR-655-3p, hsa-miR-4739, hsa-miR-4485-3p, hsa-miR-5701, hsa-miR-5684, hsa-miR-4519,
hsa-miR-4644, hsa-miR-4736, hsa-miR-3921, hsa-miR-3158-3p, hsa-miR-29a-5p, hsa-miR-7155-5p, hsa-miR-6511b-5p, hsa-miR-4485-5p, hsa-miR-3944-3p, hsa-miR-711, hsa-miR-148b-3p, hsa-miR-6846-5p, hsa-miR-6857-5p, hsa-miR-4529-5p, hsa-miR-1304-5p, hsa-miR-8065, hsa-miR-17-5p, hsa-miR-1225-5p, hsa-miR-3152-5p, hsa-miR-129-1-3p, hsa-miR-4649-3p, hsa-miR-6759-5p, hsa-miR-302b-3p, hsa-miR-455-3p, hsa-miR-297

microRNA set: zinc ion binding (GO:0008270)
